Organism: Homo sapiens
Source: Probes & Drugs

Targets (13):
- ALDH1A1 (aldehyde dehydrogenase 1 family member A1): biochemical pActivity 4.4
- BLM (BLM RecQ like helicase): biochemical pActivity 4.4
- FFP: biochemical pActivity 4.35
- MAL32: biochemical pActivity 5.32
- MAPT (microtubule associated protein tau): biochemical pActivity 4.78
- NR1H2 (nuclear receptor subfamily 1 group H member 2): agonist, inhibitor; biochemical pActivity 7.52; cellular pActivity 6.62
- NR1H3 (nuclear receptor subfamily 1 group H member 3): agonist, inhibitor; biochemical pActivity 6.7; cellular pActivity 6.51
- NR1I2 (nuclear receptor subfamily 1 group I member 2): biochemical pActivity 5.7
- RECQL (RecQ like helicase): biochemical pActivity 4.45
- REP: biochemical pActivity 4.67
- RORC (RAR related orphan receptor C): biochemical pActivity 4.45
- RXRA (retinoid X receptor alpha): cellular pActivity 9.4
- VHL (von Hippel-Lindau tumor suppressor): biochemical pActivity 7.7

Compound: GW-3965
